PD119144
Homo sapiens, Probes & Drugs

Targets (4):
- S1PR5 (sphingosine-1-phosphate receptor 5): cellular pActivity 8.43
- S1PR4 (sphingosine-1-phosphate receptor 4): cellular pActivity 7.21
- S1PR1 (sphingosine-1-phosphate receptor 1): cellular pActivity 8.82
- S1PR3 (sphingosine-1-phosphate receptor 3): cellular pActivity 7.2
